# Townes-Brocks syndrome

Organism: Drosophila melanogaster
Source: Alliance of Genome Resources disease annotations
Evidence codes: IEA electronic annotation

A syndrome that is characterized by imperforate anus, dysplastic ears often associated with sensorineural and/or conductive hearing impairment, and thumb malformations.

Associated genes (2):
- salm (spalt major): implicated, CEA (salr<FCK-25>|salm<FCK-25>) PMID:12925729 | implicated via orthology, IEA based on Sall1 (Mmu)
- salr (spalt-related): implicated, CEA (salr<FCK-25>|salm<FCK-25>) PMID:12925729 | implicated via orthology, IEA based on SALL1 (Hsa), Sall1 (Mmu)

Identifier: DOID:0050887
Synonyms: anal-ear-renal-radial malformation syndrome; deafness-imperforate anus-hypoplastic thumbs syndrome; imperforate anus-hand and foot anomalies syndrome; imperforate anus with hand, foot, and ear anomalies; REAR syndrome; renal-ear-anal-radial syndrome
Parent terms: is a autosomal dominant disease; is a sensorineural hearing loss; is a imperforate anus; is a syndrome; is a Multiple Abnormalities
